# regulation of membrane repolarization during action potential (GO:0098903)

Organism: Mus musculus
Source: miEAA, GO Annotations indirect mature

microRNAs (6):
mmu-miR-203-3p mmu-miR-19b-3p mmu-miR-17-5p mmu-miR-301b-3p mmu-miR-297a-5p mmu-miR-340-5p
